MiRTarBase microRNA Targets
Organism: Homo sapiens
Source: Harmonizome
Target genes of microRNAs from published experiments

hsa-miR-3127-5p: SLC22A23
hsa-miR-216a-5p: CD44, CDC42, PTEN, SIRT1, SMAD7
hsa-miR-937-3p: CPOX, DCAF8, GLUL
hsa-miR-190a-5p: CDKN1B, PHLPP1
hsa-miR-208b-3p: CDKN1A
hsa-miR-99a-3p: ARF5, CLTC, POLR2E
hsa-miR-1237-3p: RPL4, ZNF106
hsa-miR-1224-3p: CDC42EP1, HNRNPA3, IGSF3, KMT2D, TCF12
kshv-miR-K12-6-3p: MAF
hsa-miR-1908-5p: COQ4, MT-CO2, MT-ATP6
hsa-miR-511-5p: TRIB2
hsa-miR-3117-3p: ZFYVE19
hsa-miR-219a-5p: CAMK2G, GPC3, PSMD6
hsa-miR-1285-3p: COIL, TP53
hsa-miR-376c-3p: ACVR1C, IGF1R
hsa-miR-1914-3p: ANKRD11, PLCG1, PPP1R10, PTCD1, WDR33, ZC3H18
hsa-miR-542-3p: BIRC5, ILK
rno-miR-194-5p: RAC1
hsa-miR-409-3p: ANG, FGA, FGB, FGG, IFNG, PHF10
hsa-miR-3188: RPLP1
hsa-miR-139-5p: FOS, IGF1R, RPS26, TGS1
hsa-miR-16-2-3p: NUCKS1, RARB
kshv-miR-K12-1-5p: MAF, NFKBIA
hsa-miR-3181: ATP5F1E, PHACTR3
hsa-miR-664a-3p: FUS, SLC71A1
hsa-miR-483-5p: MAPK3
hsa-miR-33b-5p: ABCA1, ADCY9, BPTF, IMPDH2, SRP14
hsa-miR-449c-5p: KCND3, MYC, PLA2G4A
hsa-miR-193b-5p: AEN, CRKL, RPS19
hsa-miR-187-3p: MAD2L2, STOML2, TUBG1
